Compound: vecuronium
Species: Homo sapiens
Database: DrugCentral

Targets (11):
- CHRND (cholinergic receptor nicotinic delta subunit): antagonist; mechanism of action; pIC50 7.824; ion channel
- CHRNA1 (cholinergic receptor nicotinic alpha 1 subunit): antagonist; mechanism of action; pIC50 7.824; ion channel
- CHRNB4 (cholinergic receptor nicotinic beta 4 subunit): ion channel
- CHRNA4 (cholinergic receptor nicotinic alpha 4 subunit): ion channel
- CHRNB2 (cholinergic receptor nicotinic beta 2 subunit): ion channel
- SLC47A1 (solute carrier family 47 member 1): pIC50 5.72; transporter
- SLC22A2 (solute carrier family 22 member 2): pIC50 5.46; transporter
- CHRNG (cholinergic receptor nicotinic gamma subunit): pIC50 7.09; ion channel
- CHRNA2 (cholinergic receptor nicotinic alpha 2 subunit): ion channel
- CHRNB1 (cholinergic receptor nicotinic beta 1 subunit): antagonist; mechanism of action; pIC50 7.824; ion channel
- SLC47A2 (solute carrier family 47 member 2): pIC50 4.6; transporter
